Organism: Caenorhabditis elegans
Source: Gene Ontology annotations
Aspect: biological process
Evidence codes: IGI genetic interaction; IMP mutant phenotype

Genes annotated directly (5):
- cdk-2 (Cyclin-dependent kinase 2;cyclin-dependent kinase): involved in, IGI with fbf-1 PMID:21455289; IMP PMID:21455289
- cye-1 (G1/S-specific cyclin-E): involved in, IGI with fbf-1 PMID:21455289; IMP PMID:21455289
- fbf-1 (Fem-3 mRNA-binding factor 1): involved in, IGI with cye-1 PMID:21455289; IGI with cdk-2 PMID:21455289
- him-17 (High Incidence of Males (increased X chromosome loss)): involved in, IGI with glp-1 PMID:17237503; IMP PMID:17237503
- mog-2 (putative U2 small nuclear ribonucleoprotein A'): involved in, IGI with gld-2 PMID:21504747; IGI with gld-3 PMID:21504747

GO term: germline cell cycle switching, mitotic to meiotic cell cycle
The process in which a germline cell switches cell cycle mode from mitotic to meiotic division.
Identifier: GO:0051729
Synonyms: germline conversion to meiotic cell cycle; germline entry into meiotic cell cycle; germline initiation of meiotic cell cycle
Parent terms: is a cell cycle switching, mitotic to meiotic cell cycle
